# CAT104

Organism: Homo sapiens
Source: LncTarD

Positively regulated targets (1):
- ZEB1 (zinc finger E-box binding homeobox 1): Gastric cancer, ceRNA(miR-381), cell viability(+);cell migration(+);cell invasion(+); PMID 29295724
